HSF2 (heat shock transcription factor 2)
Homo sapiens, TFLink, small- and large-scale evidence

Targets (222):
UBC, ENGASE, RGS2, EPB42, RAB3IP, DUSP3, SNAP23, JOSD1, DNAJC16, HSPD1, ABHD3, MAP2K4, ELP3, FLAD1, TPR, TCP1, HSP90AA1, CCT5, CTDSPL, CEACAM21, DNAJB4, MRPL18, RAB39A, HEY2, RBM23,
HSPB1, NUDC, NKIRAS2, SLC44A3, SERINC4, PLXDC1, STAT2, ENKUR, ANAPC16, HSPE1-MOB4, NKRF, MVB12A, ABCC2, AMMECR1L, TRA2B, ATPSCKMT, RGS7, HMGB1, HSPA1A, HSPA4, SRP72, ST13, CCT4, ABCB8, BST2,
ERI1, SHC1, UBQLN1, USP54, NXT2, HSPA8, NADK, UBB, ME1, HSPA6, DAZL, XPNPEP3, TPT1, TIMM21, CHORDC1, DIXDC1, CERT1, CDC42BPA, MORF4L2, TERF2, UBE2B, ALKBH6, IER5, TSEN15, PCBP2,
CCND3, TMC1, KNTC1, UPRT, PRKD3, SLC1A3, TDRD3, COX6C, NOP58, BAG3, GARNL3, CCT7, PDXK, HYPK, THAP2, ID3, PHTF1, BCL2L11, PCNA, CASS4, CFAP68, GDF9, MICB, TP53BP1, CXCL9,
FBXO15, FKBP4, USPL1, SLC5A3, COMMD1, PTGES3, CDK3, PWWP3A, PTPRO, ACHE, KAT2A, NUCB1, ITGA2, NUDT9, NR2F2, LENEP, SKIC3, KMT2A, NME2, DARS1, MCU, MRC1, GLO1, MAPK8, FDXACB1,
GSTO2, FTL, PLAC8, TXLNA, PHB1, TMEM144, PAQR4, DDX41, PPP1R18, TXN, EWSR1, PGAM5, MIB1, STAT6, HSPB9, RIGI, GCNT3, MATCAP2, SH3BGR, DNAJB6, SLC35F2, HOXA3, HIF1A, HSPE1, NME1,
FAM3D, ELOVL5, CKS2, GPN1, PGK1, HSPA1L, GPBP1, RANGAP1, CDKL3, CCT2, GATAD2A, SENP1, SARAF, HSPH1, CAPRIN1, TXNDC15, GTF3C3, RBM47, JMJD6, CKS1B, FOS, ASCC1, PSPH, H2AC11, UBFD1,
TAF7, CCT6A, CASP4, STIP1, CCT8, NAALADL2, STIL, PLEKHG7, PEAK1, MAP1A, HMG20A, CCDC117, RBM12B, EARS2, IGLV11-55, H4C1, MATR3, CRYAB, MED27, PLEKHA1, SPRY1, PSMD9, EXTL3, TNFSF11, CHD1,
PCBD1, NGDN, MRPS6, SH3BGRL2, ZFAND2A, RMDN1, MBOAT7, IRF2BP1, OSR2, ZNF410, PMVK, H2BC11, CCDC121, WDPCP, DSE, METTL23, SPAG1, PNMA8A, FRMD4B, QPCT, TTC32, HSPA1B
